Organism: Homo sapiens
Source: Enrichr library Rummagene signatures
Set type: gene sets mined from supplementary tables of open-access papers
Resource: https://rummagene.com/

Labelled down (212):
ABCA6, ACAP1, ACP5, AIMP1, AOX1, APBB1IP, APCDD1, ARF5, ARHGAP10, ARHGAP45, ARID5B, ASB11, ATXN3, B3GLCT, BICDL2, BLVRA, BMAL1, BTBD2, C1QA, C2, CALCOCO1, CASZ1, CD27, CD48, CD74,
CEP164, CFB, CFI, CHI3L1, CMTM8, CNTROB, COQ8A, CORO1A, CSF1R, CTSH, CTSS, CTTNBP2, CX3CR1, CXCL16, CXCR6, DDR1, DENND1C, DHRS3, DHX58, DMGDH, DNASE2, EIF2S3, EIF2S3B, EIF3D, EIF3E,
EIF4B, ELF3, ENPP5, EPHX2, ERBB3, ESRP2, EVI2B, FAAP100, FCHO2, FGFR4, FHOD1, FLT3LG, FMNL1, FOS, FOXP4, FZD1, GAB1, GABARAPL1, GABARAPL3, GIMAP4, GKAP1, GPNMB, GRB7, GSDMD, GSS,
GTF3C1, HCK, HLA-DMB, HMOX1, HSD17B11, ICAM1, IFI30, IFI44L, IGLL1, IGLL5, IL10RB, IRF1, IRF8, ITGB2, ITGB6, ITM2C, KHNYN, KLHL22, KRT15, KRT19, LACC1, LAPTM5, LIPA, LOXL4, LRRN2,
LSP1, LTA4H, LTF, LY75, LY75-CD302, LY9, LYZ, MAFF, MAP3K3, MBP, MERTK, MICAL1, MLXIPL, MOCOS, MTMR14, MYH14, MYO18A, MYO1F, NEDD4L, NEDD9, NFKB2, NHSL3, NOP53, NOS1AP, NSA2,
NXPE3, OGFR, OVOL2, OXA1L, PABPC1, PABPC3, PABPC4, PANX2, PARP3, PHYHD1, PIK3CD, PIK3IP1, PLCD3, PLEKHA7, PLTP, PPDPF, PPL, PPP1R26, PROM2, PRR15L, PRSS23, PSMB8, PSTPIP2, PTAFR, PTK2B,
PXDC1, RAB17, RAB24, RAB7B, RANBP6, RASAL1, RASGEF1A, RGS1, RGS19, RHBDD1, RNF157, RORC, SAT1, SCIN, SDC4, SELPLG, SEMA4B, SESTD1, SH3D19, SHROOM1, SLA, SLC25A28, SLC37A1, SLC45A3, SLC46A3,
SLC67A1, SLC7A8, SLC8B1, SMPD2, SMTNL2, SOD2, SPG21, SPHK1, SPI1, SPN, SPNS1, SRGN, STING1, STK24, SYNPO, TAP1, TAP2, TATDN1, TMC6, TMEM156, TNIP1, TOP2A, TRPV2, TYROBP, UBALD2,
UBE2L6, ULK1, UNKL, UTP14A, UTP14C, WDFY4, WNK4, YBX3, YPEL3, ZER1, ZNF385A, ZYX

Set: PMC4748538-12864 2016 2423 MOESM5 ESM.xlsx-Add F 4E Comp Down-Reg genes-Unnamed 3
Study: PMC4748538
